MYOSLID (myocardin-induced smooth muscle lncRNA, inducer of differentiation)
Homo sapiens, LncTarD

Positively regulated targets (1):
- MCL1 (MCL1 apoptosis regulator, BCL2 family member): Gastric cancer, ceRNA(miR-29c-3p), cell proliferation(+);apoptosis process(-); PMID 31497917

Negatively regulated targets (3):
- LAMB3 (laminin subunit beta 3): Head and neck squamous cell carcinoma, cell migration(+);cell invasion(+); PMID 31238980
- SNAI2 (snail family transcriptional repressor 2): Head and neck squamous cell carcinoma, cell migration(+);cell invasion(+); PMID 31238980
- PDPN (podoplanin): Head and neck squamous cell carcinoma, cell migration(+);cell invasion(+); PMID 31238980
